# hypodermal cell elongation defective

Organism: Caenorhabditis elegans
Source: WormBase phenotype annotations

During epidermal morphogenesis, hypodermal cells do not properly undergo the characteristic cell shape changes necessary for the embryo to elongate.

Genes whose perturbation gives this phenotype (3):
- pst-1 (Adenosine 3'-phospho 5'-phosphosulfate transporter 1): (allele) WBPaper00036358
- let-502 (Rho-associated protein kinase let-502): (allele) WBPaper00048849
- apr-1 (Adenomatous polyposis coli protein;Adenomatous polyposis coli protein-related protein 1): (allele) WBPaper00003991

Identifier: WBPhenotype:0001906
Parent terms: is a hypodermis development variant
